GO term: regulation of double-strand break repair
Species: Caenorhabditis elegans
Database: Gene Ontology annotations
Description: Any process that modulates the frequency, rate or extent of double-strand break repair.
Identifier: GO:2000779
Parent terms: is a regulation of DNA repair
Regulates: regulates double-strand break repair
Child terms with annotated genes: regulation of double-strand break repair via homologous recombination (5); negative regulation of double-strand break repair (1); positive regulation of double-strand break repair (17)
Aspect: biological process
Evidence codes: IBA biological aspect of ancestor

Genes annotated directly (1):
- smk-1 (Serine/threonine-protein phosphatase 4 regulatory subunit 3-like central domain-containing protein): involved in, IBA

Further genes annotated to more specific terms (19):
brc-1, brd-1, dpff-1, ham-3, let-526, nmad-1, pbrm-1, phf-10, rtel-1, snfc-5, swsn-1, swsn-2.2, swsn-3, swsn-4, swsn-6, swsn-7, swsn-9, ubql-1, wapl-1
